Compounds and their targets, DGIdb
Organism: Homo sapiens
Each line gives the genes, then the name.

IGHE (inhibitor; ChEMBL, TTD) -> MEDI-4212
IGHG1 (TdgClinicalTrial) -> IGG1 ANTIBODY
IKBKB (DTC) -> R-RUGULACTONE
IKBKB (inhibitor; ChEMBL) -> IMD-2560
IKBKB (inhibitor; ChEMBL, TTD) -> IMD-1041
IKBKB (inhibitor; ChEMBL, TTD) -> SAR-113945
IKBKB (inhibitor; ChEMBL, TTD) -> IMD-0354
IKBKB (inhibitor; ChEMBL, TdgClinicalTrial) -> MLN-0415
IKBKB (inhibitor; GuideToPharmacology) -> IKK-BETA INHIBITOR R-28
IKBKB (inhibitor; GuideToPharmacology) -> MLN-120B
IKBKB (inhibitor; GuideToPharmacology) -> BI605906
IKBKB (inhibitor; GuideToPharmacology) -> IKK-2 INHIBITOR IV
IKBKB (inhibitor; GuideToPharmacology); CHUK (inhibitor; GuideToPharmacology) -> COMPOUND 47 [PMID: 28737909]
IKBKE (inhibitor; GuideToPharmacology); TBK1 (inhibitor; GuideToPharmacology) -> MRT67307
IKBKE (inhibitor; GuideToPharmacology); TBK1 (inhibitor; GuideToPharmacology) -> GSK8612
IL10 (NCI); PIK3CG (NCI) -> IP-10
IL10 (NCI); STAT4 (TdgClinicalTrial) -> LISOFYLLINE
IL10 (TTD) -> F-8-IL-10 fusion protein
IL10 (TTD) -> ILODECAKIN
IL10 (inhibitor; ChEMBL) -> SCH-708980
IL10RB (TdgClinicalTrial); IFNLR1 (TdgClinicalTrial) -> PEG-INTERFERON LAMBA
IL10RB (agonist; ChEMBL); IL22RA1 (agonist; ChEMBL) -> EFLEPEDOCOKIN ALFA
IL11 (TTD) -> VM-501
IL11RA (TTD) -> UNI-rhIL-11
IL11RA (TTD) -> BONE METASTASIS TARGETING PEPTIDE-11
IL12A (TTD); PIKFYVE (inhibitor; ChEMBL, GuideToPharmacology) -> APILIMOD
IL12A (TdgClinicalTrial); IL12B (TdgClinicalTrial) -> AD-RTS-IL-12
IL12A (TdgClinicalTrial); IL12B (TdgClinicalTrial) -> ADENOVIRAL TRANSDUCED HIL-12-EXPRESSING AUTOLOGOUS DENDRITIC CELLS INXN-3001 PLUS ACTIVATOR LIGAND INXN-1001
IL12A (other/unknown; ClearityFoundationClinicalTrial); IL12B (other/unknown; ClearityFoundationClinicalTrial, TTD) -> EGEN-001
IL12B (TTD) -> Ad-RTS-IL-12
IL12B (TTD) -> NHS-IL 12
IL12B (TTD) -> Ad-IL-12 DNA therapeutic
IL12B (TTD) -> SFV IL-12 gene therapy
IL12B (TdgClinicalTrial); IL12A (TdgClinicalTrial) -> VIRULIZIN
IL12B (TdgClinicalTrial); IL12A (TdgClinicalTrial) -> HUMANIZED SMART ANTI-IL-12 ANTIBODY
IL12B (TdgClinicalTrial); IL12A (TdgClinicalTrial) -> DNA IL-12
IL12B (inhibitor; ChEMBL); IL23A (inhibitor; ChEMBL) -> RISANKIZUMAB
IL12B (inhibitor; ChEMBL); IL23A (inhibitor; ChEMBL) -> GUSELKUMAB
IL12B (inhibitor; ChEMBL); IL23A (inhibitor; ChEMBL); IL37 (TTD) -> TILDRAKIZUMAB
IL12RB1 (TdgClinicalTrial); IL12RB2 (TdgClinicalTrial) -> INCELL-1001+ AD-1001
